VPS37A
Homo sapiens, miEAA, NPInter mature

microRNAs (45):
hsa-miR-10b-3p, hsa-miR-1243, hsa-miR-1262, hsa-miR-1284, hsa-miR-130a-3p, hsa-miR-130b-3p, hsa-miR-138-2-3p, hsa-miR-148a-3p, hsa-miR-148b-3p, hsa-miR-152-3p, hsa-miR-154-3p, hsa-miR-181b-5p, hsa-miR-181d-5p, hsa-miR-19a-3p, hsa-miR-19b-1-5p, hsa-miR-205-3p, hsa-miR-29a-3p, hsa-miR-301a-3p, hsa-miR-301b-3p, hsa-miR-3065-3p, hsa-miR-30a-3p, hsa-miR-30d-3p, hsa-miR-30e-3p, hsa-miR-3125, hsa-miR-338-3p,
hsa-miR-3666, hsa-miR-371a-3p, hsa-miR-382-3p, hsa-miR-4276, hsa-miR-4282, hsa-miR-4295, hsa-miR-452-3p, hsa-miR-454-3p, hsa-miR-487a-3p, hsa-miR-487b-3p, hsa-miR-491-3p, hsa-miR-505-3p, hsa-miR-511-5p, hsa-miR-513a-3p, hsa-miR-548p, hsa-miR-549a-3p, hsa-miR-576-3p, hsa-miR-586, hsa-miR-7-2-3p, hsa-miR-888-3p
